Organism: Homo sapiens
Source: DSigDB
Evidence: kinase inhibitor profiling, Kinome Scan panel

Targets (38):
- EPHA8 (EPH receptor A8): Kd 37.0 nM
- EPHA2 (EPH receptor A2): Kd 230.0 nM
- PDGFRB (platelet derived growth factor receptor beta): Kd 73.0 nM
- MAP4K1 (mitogen-activated protein kinase kinase kinase kinase 1): Kd 890.0 nM
- EPHA3 (EPH receptor A3): Kd 110.0 nM
- BRAF (B-Raf proto-oncogene, serine/threonine kinase): Kd 570.0 nM
- HCK (HCK proto-oncogene, Src family tyrosine kinase): Kd 390.0 nM
- TEK (TEK receptor tyrosine kinase): Kd 1000.0 nM
- MAPK11 (mitogen-activated protein kinase 11): Kd 36.0 nM
- EPHB4 (EPH receptor B4): Kd 730.0 nM
- DDR2 (discoidin domain receptor tyrosine kinase 2): Kd 33.0 nM
- EPHB6 (EPH receptor B6): Kd 500.0 nM
- EPHA6 (EPH receptor A6): Kd 640.0 nM
- EPHB2 (EPH receptor B2): Kd 640.0 nM
- FGR (FGR proto-oncogene, Src family tyrosine kinase): Kd 320.0 nM
- TNNI3K (TNNI3 interacting kinase): Kd 360.0 nM
- EPHA1 (EPH receptor A1): Kd 590.0 nM
- PDGFRA (platelet derived growth factor receptor alpha): Kd 180.0 nM
- EPHA4 (EPH receptor A4): Kd 330.0 nM
- FRK (fyn related Src family tyrosine kinase): Kd 86.0 nM
- EPHB3 (EPH receptor B3): Kd 1000.0 nM
- MAPK8 (mitogen-activated protein kinase 8): Kd 450.0 nM
- MAPK14 (mitogen-activated protein kinase 14): Kd 460.0 nM
- RET (ret proto-oncogene): Kd 870.0 nM
- LYN (LYN proto-oncogene, Src family tyrosine kinase): Kd 100.0 nM
- KIT (KIT proto-oncogene, receptor tyrosine kinase): Kd 770.0 nM; Kd 22.0 nM; Kd 46.0 nM; Kd 540.0 nM
- CSF1R (colony stimulating factor 1 receptor): Kd 45.0 nM
- NTRK3 (neurotrophic receptor tyrosine kinase 3): Kd 600.0 nM
- ABL2 (ABL proto-oncogene 2, non-receptor tyrosine kinase): Kd 26.0 nM
- LCK (LCK proto-oncogene, Src family tyrosine kinase): Kd 47.0 nM
- DDR1 (discoidin domain receptor tyrosine kinase 1): Kd 1.1 nM
- NTRK2 (neurotrophic receptor tyrosine kinase 2): Kd 490.0 nM
- MAP2K5 (mitogen-activated protein kinase kinase 5): Kd 190.0 nM
- ABL1 (ABL proto-oncogene 1, non-receptor tyrosine kinase): Kd 13.0 nM; Kd 36.0 nM; Kd 21.0 nM; Kd 18.0 nM
- TIE1 (tyrosine kinase with immunoglobulin like and EGF like domains 1): Kd 1000.0 nM
- CDC42BPB (CDC42 binding protein kinase beta): Kd 910.0 nM
- BLK (BLK proto-oncogene, Src family tyrosine kinase): Kd 500.0 nM
- MAP3K20 (mitogen-activated protein kinase kinase kinase 20): Kd 11.0 nM

Compound: Nilotinib
